GO term: L-lysine import across plasma membrane
Species: Schizosaccharomyces pombe
Database: Gene Ontology annotations
Description: The directed movement of L-lysine from outside of a cell, across the plasma membrane and into the cytosol.
Identifier: GO:0097639
Synonyms: L-lysine import into cell
Parent terms: is a amino acid import across plasma membrane; is a L-lysine transmembrane transport
Aspect: biological process
Evidence codes: IMP mutant phenotype

Genes annotated directly (1):
- cat1 (plasma membrane arginine/lysine amino acid transmembrane transporter Cat1): involved in, IMP PMID:18219492
